Organism: Homo sapiens
Source: Alliance of Genome Resources disease annotations
Evidence codes: IAGP association of genotype and phenotype

Associated genes (1):
- KISS1R (KISS1 receptor): implicated, IAGP

Disease: central precocious puberty 1
A central precocious puberty that has material basis in heterozygous mutation in the KISS1R gene on chromosome 19p13.
Identifier: DOID:0112310
Synonyms: CPPB1
Parent terms: is a autosomal dominant disease; is a central precocious puberty
